Organism: Xenopus laevis
Source: Gene Ontology annotations
Aspect: molecular function
Evidence codes: IEA electronic annotation

Genes annotated directly (2):
- paics.L: enables, IEA
- paics.S: enables, IEA

GO term: phosphoribosylaminoimidazolesuccinocarboxamide synthase activity
Catalysis of the reaction: 5-amino-1-(5-phospho-D-ribosyl)imidazole-4-carboxylate + L-aspartate + ATP = (2S)-2-[5-amino-1-(5-phospho-beta-D-ribosyl)imidazole-4-carboxamido]succinate + ADP + 2 H+ + phosphate.
Identifier: GO:0004639
Parent terms: is a acid-amino acid ligase activity
